# Lewy Body Disease

Organism: Homo sapiens
Source: Enrichr library GeDiPNet 2023
Set type: genes associated with a disease
Resource: http://gedipnet.bicnirrh.res.in/

Genes (27):
AGER, AIF1, APOE, ASH1L, BCL7C, BECN1, EDN1, ENO2, GBA1, GFAP, IGF1R, IGF2, IGF2R, INS, INSR, MAG, MAP2, MIR4519, MIR762HG, NGF, NTRK1, NTRK2, PPARGC1A, SNCA, SNCB,
SOD2, TH
